dicarboxylic acid transmembrane transporter activity
Candida tropicalis MYA-3404, Gene Ontology annotations

Enables the transfer of dicarboxylic acids from one side of a membrane to the other. A dicarboxylic acid is an organic acid with two COOH groups.

Identifier: GO:0005310
Parent terms: is a carboxylic acid transmembrane transporter activity
Aspect: molecular function
Evidence codes: IEA electronic annotation

Genes annotated directly (1):
- JEN2 (Jen2p): enables, IEA
